GO term: epithelium development
Species: Rattus norvegicus
Database: Gene Ontology annotations
Description: The process whose specific outcome is the progression of an epithelium over time, from its formation to the mature structure. An epithelium is a tissue that covers the internal or external surfaces of an anatomical structure.
Identifier: GO:0060429
Parent terms: is a tissue development; is a animal gross anatomical part developmental process
Child terms with annotated genes: neural plate development (15); morphogenesis of an epithelium (555); endothelium development (118); retinal pigment epithelium development (13); neural tube development (191); epithelial cell differentiation (678); embryonic heart tube development (91); oviduct epithelium development (5); pericardium development (21); lung epithelium development (46); somite development (88); seminal vesicle epithelium development (1); mammary gland epithelium development (72); renal tubule development (112); otic vesicle development (14); kidney epithelium development (164); ureter urothelium development (2); skin epidermis development (145); epithelium regeneration (1)
Aspect: biological process
Further genes annotated only to more specific terms: 1233
Evidence codes: IBA biological aspect of ancestor; IEA electronic annotation; ISO sequence orthology; ISS sequence or structural similarity

Genes annotated directly (5):
- Ascl3 (achaete-scute family bHLH transcription factor 3): involved in, IEA; ISO
- Krt8 (keratin 8): involved in, ISS; ISO
- Lhx1 (LIM homeobox 1): involved in, ISS; IEA; ISO
- Mansc4 (MANSC domain containing 4): involved in, IBA
- Spint1 (serine peptidase inhibitor, Kunitz type 1): involved in, IBA

Genes annotated directly: acts upstream of or within, ISO (7):
- Bmp4 (bone morphogenetic protein 4)
- Chd7 (chromodomain helicase DNA binding protein 7)
- Errfi1 (ERBB receptor feedback inhibitor 1)
- Ext1 (exostosin glycosyltransferase 1)
- Hnf1b (HNF1 homeobox B)
- Krt12 (keratin 12)
- Rarg (retinoic acid receptor, gamma)

Genes annotated directly: involved in, IEA (11):
Hey1, Pdx1, Ascl4, Bmp5, Plxna2, Lrp2, Cdhr2, Ascl5, Plxna4, Heyl, Hey2

Genes annotated directly: involved in, ISO (4):
Foxj1 Hpn Nfix Snai2
